# CG17568 (uncharacterized protein)

Organism: Drosophila melanogaster
Source: GTRD 18.06
Method: at least one ChIP-seq meta-cluster of the factor in the promoter, -1000 to +100 bp from the transcription start site

Bound genes (366):
Son, RpS6, CG9992, jvl, skd, lncRNA:CR31044, Pbgs, CG4743, Kap-alpha3, fws, Trmt61, CG13501, Rok, CG17075, CG4338, CG9981, POLDIP2, Tsp42Eg, RpS19a, Reph, CG9399, eIF2Bbeta, wrd, RpL18A, CG15390,
Coq4, CG42327, CG13085, CG8034, CG6785, PIG-Z, snoRNA:185, CG4586, RpL35A, RpL38, Drip, CycD, CG5335, bbg, Setd3, CG34056, CG4927, snoRNA:Psi28S-2949, CG43658, GstE1, CG5611, CG17294, CG8620, lncRNA:yar, unc-5,
Moe, lncRNA:CR31840, CaMKI, CG3009, CG7768, asRNA:CR45136, RluA-1, asRNA:CR44512, CG15784, CG17778, snoRNA:Or-aca5, lncRNA:CR44503, Ugt36D1, Hexo2, CG8188, CG8079, nebu, osp, Icmt, TTLL5, Gs2, CG1607, asRNA:CR46005, Gapdh2, asRNA:CR44429,
CG5098, CG45065, CG43326, CG15172, CG42784, Mtl, Toll-7, bbx, Ip6k, chif, sls, Hs3st-A, vig2, dlg1, FoxK, CG1142, Brf, Tsp74F, eEF2, CG43850, loco, corn, Rhp, PIG-F, CG42565,
C1GalTA, CG32243, mRpS23, CG34417, asRNA:CR43481, Lamtor3, pbl, CG32176, betaggt-I, par-6, aralar1, CG32767, CG13531, CG45069, Argk1, CG1674, vri, scaRNA:MeU5-C46, lncRNA:CR45809, Chro, sm, Rab5, Cht7, CG7694, yin,
lncRNA:CR34335, CG4496, stops, lncRNA:CR43654, Ski6, lncRNA:CR42794, SMC6, lncRNA:CR42657, SerT, Hmg-2, CG14965, shep, Mer, Mad, chb, Irbp18, lncRNA:CR44145, gce, CG32267, prage, CG42353, org-1, CHMP2B, CG11357, Pdss2,
CG31510, cpo, scaRNA:MeU1b-A234, CG32115, OtopLb, LanA, Apoltp, Rdh1, Vha68-2, APP-BP1, snoRNA:Me28S-G3255a, Uhg4, lncRNA:CR43287, CG13390, tty, CG5541, Boot, Kank, MESR4, Sarm, CG42699, Dpp10, CG3860, GILT2, Tsp5D,
RpL34a, Hsc70-3, Hsp83, Sptr, RpS15, CG1628, CG5096, FBgn0050456, Ldh, CG1635, CG12935, CG7029, CG11309, FBgn0028336, Ugalt, CG13933, Sf3a1, Gmppb, Mmp2, mbl, CAH3, Alp12, yip2, Trmt6, PNPase,
CG9921, CG5727, CG14968, CG1227, RpL12, nej, CG6763, CG12316, Acbp1, Lon, CG4829, Nadk1a, CG5535, Tcs5, aru, CG31431, asRNA:CR46194, CG7639, CG45064, CG2246, ph-p, CG13511, trh, WASp, Piezo,
RpS15Aa, CG43325, MED15, olf186-M, CG17896, Spn42De, CenG1A, PolD2, CG42564, CG10165, E(z), dnc, snoRNA:Me28S-A982a, CG2930, mir-9378, Ac13E, CG8665, CG45080, Hsp27, Ddr, CG11151, lncRNA:CR44276, Fkbp14, CG7737, Src64B,
U2af50, MAPk-Ak2, Hpf1, mars, CG16812, CG31098, CG7330, Kal1, Hnf4, CG18428, bys, mRpL20, CG34355, CG16956, sff, NFAT, RpS14a, CG7460, phr6-4, mRpL24, CG7668, PIG-Q, lncRNA:flam, Cnep1r2, CG2258,
CG15237, lncRNA:CR44619, Phyhd1, Tob, Dtwd2, CG3376, jp, Spn, CG6204, CG5973, CG11857, mRpL41, fray, pnt, CG16762, CG14100, ND-ASHI, RpS3A, CG11892, lncRNA:CR44651, sqz, Ptpmeg2, GstE10, pre-lola-G, eIF4EHP,
tRNA:Val-CAC-1-1, CG5910, Regnase-1, Lrp4, Idh3g, Adsl, CG5757, CG13510, Gprk2, Pde11, RpL23, amon, lncRNA:CR44814, Dsp1, CG2608, CG46339, CG18622, RpL5, lace, vib, fliI, Ent2, FBgn0086031, msi, rdgC,
CG11257, MYPT-75D, frc, CG3609, Sodh2, smp-30, snoRNA:Or-aca2, Ten-a, sds22, CBP, CG3588, FBgn0259234, CG31174, t-cup, Ssl1, Syx4, snoRNA:Psi28S-2996, CG33116, GstE13, Ac78C, CG7632, bcd, CR33222, CG15747, CG11961,
Alg3, Irc, peb, CG42815, Cp190, Mgstl, pip, CRAT, CG4297, sp3, Hsp26, AsnS, Pax, FBgn0259700, Dhdds, CG43072
